Organism: Homo sapiens
Source: miEAA, miRTarBase mature

microRNAs (2):
hsa-miR-935 hsa-miR-15b-5p

microRNA set: PXMP2
